CRYGS (Homo sapiens): relations recorded in curated interaction databases

CRYGS interacts with CD3E (BioGRID) [PMID 33961781]; CRYAB (IntAct/DIP/BioGRID) [PMID 24183572]; CSTPP1 (BioGRID) [PMID 33961781]; EOLA1 (BioGRID) [PMID 33961781]; HINT2 (BioGRID) [PMID 33961781]; LAIR2 (BioGRID) [PMID 33961781]; NDUFAF4 (BioGRID) [PMID 33961781]; POT1 (IntAct/BioGRID) [PMID 21044950]; RAI2 (BioGRID) [PMID 33961781]; TERF2IP (IntAct/BioGRID) [PMID 21044950]; TINF2 (IntAct/BioGRID) [PMID 21044950].